sleeping sickness
Rattus norvegicus, Rat Genome Database disease ontology annotations

A trypanosomiasis that results from infection by Trypanosoma brucei and gambiense, which is transmitted by the bite of an infected tsetse fly (Glossina spp). The symptoms include fever, headache, joint pain, itching, confusion, sensory disturbances, poor coordination and sleep disturbances.

Identifier: DOID:10112
Synonyms: African sleeping sickness; African trypanosomiasis; human African trypanosomiasis; Nagana
Parent terms: is a trypanosomiasis
Evidence codes: IEP expression pattern; ISO sequence orthology

Genes annotated directly (5):
- Fos (Fos proto-oncogene, AP-1 transcription factor subunit): IEP PMID:25595977
- Hcrt (hypocretin neuropeptide precursor): IEP PMID:25595977
- Nos2 (nitric oxide synthase 2): IEP PMID:20169057
- Pmch (pro-melanin-concentrating hormone): IEP PMID:25595977
- Tslp (thymic stromal lymphopoietin): susceptibility, ISO PMID:28769924
